Organism: Homo sapiens
Source: Harmonizome dataset BioGPS Cell Line Gene Expression Profiles
Set type: cell line
Association: gene-cell line associations by differential expression of gene across cell lines
Measurement: gene expression by microarray

High expression (1044):
GCNT2, PLA2G6, PCSK2, SAMD4A, CPN1, PGPEP1, RGS1, CTSK, AFF4, SLC23A2, PLCL1, ITGB8, AHI1, SIRPA, PLA1A, CDK20, INPP4B, KIF3A, CBX7, HOXD1, ETNPPL, MR1, TEX41, HTR2B, ACE,
LMF2, ARFGEF2, TMEM51, SLC7A8, NPAS2, TESK2, LIMK2, GPR171, POLB, GPRC5B, ST8SIA1, RPH3A, TPPP, SYNGR1, ATG4B, SIRAL2, TMEM140, KLHL24, TNS1, TRPV2, ARSA, FBXO2, MSC, NT5DC3, OSBPL2,
GPR137B, TBX19, RAB17, BTD, NUP50, SEMA6A, PI15, SOX5, RLBP1, TNFRSF14, KCNAB2, A2M, EGF, SLC12A5, PNPLA3, MLANA, ARMC9, SFT2D2, CEACAM1, MGAM, GM2A, YIPF2, TDRD3, HPS4, ABCC5,
SPSB1, SNX27, SMPDL3A, KDELR3, SLC35A2, BCL2A1, ATP6V1E1, SPHK2, MAN2A2, FBXO7, RPS6KC1, RYBP, ARFIP2, SASH1, TMEM214, PEX26, DNAJB2, SEC24A, TMED3, CHPF, PDE11A, PPP4R2, RNF13, TIMM10B, PCGF1,
AHCYL1, RPL23AP7, PGAP6, MYO9B, HDLBP, SAR1B, DNAJC16, TNIK, AKR1A1, C2CD2, SLC31A1, DVL3, PDZRN3, ARFGAP3, ATP1A1, ARL6IP5, BCL2L13, PIK3CB, HIBCH, HSD17B12, PPT1, BIRC7, PIK3R3, GSK3B, UBA3,
ANKRD6, TMED9, KIF3C, COMT, PIGH, RABAC1, ABR, RAB5B, TFIP11, ETF1, MYDGF, MAPKAPK2, KLHL21, NDEL1, FUCA1, RHOQ, ATRN, ACSF2, ZBTB24, EFCAB14, CEP350, GGH, MTOR, APC, OSTM1,
AMPD2, ARL1, PDE3B, MAGED2, NPAS1, RNF130, FYCO1, SBF1, MAPK1, CPQ, ATOSB, SOX13, COQ10B, SPTBN1, TRIP12, IGF2R, MBP, GDE1, RGS12, GNPTAB, SS18L1, PDXDC1, TRPV4, GPR161, TMCC2,
CBLB, PPARA, SOAT1, RNF144A, ASRGL1, CDK5R1, FZD7, TULP4, CD68, CA5BP1, SLC17A5, ADCY2, LSAMP, CHST11, SCUBE2, EPHA4, FOS, ENTPD1, PLXNC1, P2RX7, PDGFRL, MMP8, PPFIBP2, ITPKB, SZT2,
MMP17, RCN3, SPON2, BFSP1, MCOLN3, SNPH, SLC2A11, BAAT, TNFAIP6, PAX3, CD200, GJA8, MICAL1, IL1RAPL1, ZNF280A, IRF4, ACP5, SLC45A2, PIWIL2, GMPR, BEST1, MELTF, CLDN14, RETSAT, ETV3,
TRABD, SLC17A9, SGSM3, TM9SF2, GRAMD4, USE1, B4GALT6, SORT1, ST3GAL4, CREB3, APP, DSTYK, SLC35E1, CIAO1, CDS2, ATP6V1A, MED15, PLEKHM2, BNC2, LAMP2, RPS6KA5, PEPD, GOLGB1, SLC41A3, BAMBI,
SAT1, SRRD, PIP4K2B, ZDHHC11, ASPHD1, EIF2AK3, SENP2, SLC33A1, ABHD6, KIAA0930, ENDOD1, GGCX, PNPLA6, FAM222B, ATOX1, PANK2, MYO5A, TGOLN2, SAMM50, QPCT, DXO, TMEM59, TMEM39A, SDC3, NR1H2,
MANBA, HTRA2, FBXL7, AGMAT, ANKS1A, SOS1, ATP6V0A1, CD81, PDIA5, UBE4B, PACSIN2, DCTN5, GYPC, OCA2, PLOD1, TM2D3, RAB1A, MCAM, HADHA, NBAS, INPP5F, UXS1, SSH1, UBA52, ACSL1,
CLCN5, PI4KA, HHAT, TMEM184B, GBP2, TSPAN14, MFGE8, MDH1, CRYBB1, UNC13B, CDR2, STAU1, CCDC88A, GSN, RASA2, PZP, RAB3D, CLMN, NYX, DCT, ATP10B, CTSG, GDAP2, SFRP1, SLC6A12,
CYP1A1, APOD, MOXD1, NFAT5, BCAS3, SCIN, GPR153, CAB39L, HPGD, CRYL1, MYBPC3, SOX10, LYST, WHRN, MIER2, PIK3CD, DNASE2B, MIA, C21orf91, ROPN1B, NR6A1, PPP1R3D, LZTS1, MYH10, TAB1,
ITGB3, PPFIBP1, TBC1D8B, MYO1D, SEC14L1, KLF9, GOLGA2, PMEL, PBXIP1, COPB2, SEC22B, RTCB, BTN3A1, TIMP3, PPP2R5A, TIMP2, LZTR1, FRMD4B, PTPRG, ETV5, BECN1, PHLPP1, SDF2, KIN, PRAME,
WBP2, MREG, MINK1, GGA1, ZNF106, QPRT, SLAMF7, SPRY4, HSPA2, TEAD1, LDAF1, ITPK1, MORC1, APBB1, LPIN1, COX17, TDRD7, SHQ1, C11orf24, MAN2B1, TMEM147, METTL9, MKLN1, LYPLA2P1, ST7,
RPS13, CA8, SCAMP2, CAPG, NRP2, BCL2L2, MED8, DENND2B, MGAT1, ASB7, VAMP3, HEXA, RAB27A, NBL1, ATP13A2, RERE, TRMT2A, SLC5A6, SLC1A4, PIK3R1, RIPK4, B4GALT4, ASAH1, RASSF8, MPDZ,
ALG12, PRELP, HADHB, CIAO3, TTC3, CCDC186, ABCA5, ENTREP1, CST7, FOSB, LST1, ADAM23, NR4A3, ITIH5, SLC16A6, OCEL1, CD2, GAPDHS, TOM1, PRR5, RAB38, ALX1, SULT1B1, MOGS, KIZ,
KIR2DS1, ZBTB43, P3H1, USF2, XPNPEP3, OAT, SLC35F6, PRRC1, FXYD3, AKT2, UBFD1, PLPPR2, PDK3, GOLGA3, SCD, PELO, RUNX3, ST13, BACE2, RGS10, MITF, ASCC2, MAD2L1BP, EIF4G3, ERGIC3,
ENPP1, CYB5R1, XYLT2, ANAPC5, RAB29, KDELR1, MLXIP, MYO10, HMG20B, FKBP10, ZBTB38, SERP1, GNE, SH2B3, DYNC1LI2, MICA, TPP1, ATP6V0B, SLC24A2, QDPR, NUCB2, MYEF2, ZC3H4, VKORC1, FGF13,
DDOST, ATP6V0C, BHLHE41, TRIB2, DDT, TGFBR3, ST3GAL5, WIPI1, RWDD1, CAP1, SEC62, MIF, STX7, PRDM2, TBC1D16, STK10, PHF1, ALG3, PSEN2, NRBF2, ZP2, UBR4, SLC5A3, RPL27, HP1BP3,
TMEM33, PDE8A, ATP6V1B2, NR4A2, GFPT1, HPS5, LIPA, GMPPA, SGK1, ATP6V1C1, LIMD1, TRAF6, ETNK1, PMP2, CEP63, ICMT, LAMB2, ITIH2, ITCH, PC, NR4A1, OPRL1, TNC, CTSZ, KCNC1,
ITGA7, GPR143, TPSAB1, VAV3, IGFALS, HSD17B14, EDNRB, PICK1, LPAR3, HLA-DMA, HLA-DPA1, S100A1, TTLL7, PSCA, FBLN5, PIGZ, SERGEF, PKNOX2, CLDN9, APOLD1, S100B, FCMR, IGFLR1, RNF125, OXCT2,
GYG2, SPATA2, MTDH, CLIP4, USP18, SLC13A3, LTA, EIF3L, KANK1, MINDY1, ATP2B4, CLCN7, ST6GAL1, ST3GAL6, ATP1B3, ZMYND10, TVP23B, ZER1, SND1, TEX261, FOXRED2, PNRC1, BEX4, PTOV1, NAT9,
NPAT, POGLUT1, PIKFYVE, TSPAN3, ZNF148, C1orf174, CDK11A, DMXL2, NCK2, NLGN1, WIPF1, NDUFS1, CALCOCO1, DEXI, JMJD6, GOLT1B, EIF4A2, ZNF394, SPRY1, CREM, PREB, PKD2, SLC19A2, RALB, DNASE2,
HIVEP2, HIPK1, ACOT7, XPNPEP2, TMEM230, SNCA, CRYBB2P1, BTN3A2, CSDE1, GDPD2, ZC3H13, DUSP4, GBF1, AURKAIP1, CD63, MIA3, CHPT1, GLS, DUSP10, SLC25A36, IL16, TRIM33, CD164, ZEB2, TULP1,
WAC, LYPLA2, ITPKC, UBXN6, SMARCAL1, AVPI1, PRNP, TCFL5, TRIM62, GIGYF2, P3H4, ANKRD27, GOLIM4, FBXW11, PTPN4, SPRR2B, HLA-DQB1, LRRC23, CYP27A1, EIF5A2, GNG7, DBH, EYA4, CLCN6, SLC26A10P,
TYRP1, NCALD, FARP2, CNTN1, G3BP2, GCAT, COG5, IGBP1, KIRREL1, AHCYL2, NQO2, ETNK2, PON2, NDUFB4, CTSF, FXR1, LY96, NRIP3, PARVB, NIPAL3, PSMD6, AP5S1, MAD1L1, GREB1, TMF1,
HSD17B7, PTGS2, BIN3, KDM6B, IFT20, GLA, BICD2, CDK2, CELF2, CLN3, MLEC, AP1S2, SLC39A14, VAT1, PLSCR1, PLAT, DDRGK1, TRAK2, MRPL17, PHKA1, IER3IP1, GGA2, ABCD1, ADIPOR1, HECTD3,
ARFGAP1, MAN1A2, HLA-DMB, COPG1, ACSL3, SNAP29, BFAR, PLEKHA5, LITAF, PRKD3, ZC3H7A, SCPEP1, ANKRD28, RPN2, HABP4, CREBL2, POLR2F, XBP1, DGUOK, NME4, PRUNE2, WDR91, RAB7A, CCNJL, CNPY3,
VGF, MXI1, BTN3A3, B3GNT2, SDCBP, SMPD1, CHKA, PIGK, SSR1, GRK5, PTCRA, GOLGA2P5, ARHGEF11, EGR1, EMC3, NAGLU, WWTR1, INO80B, NARS2, MFSD12, KLHL7, CST3, ZKSCAN1, IL1RAP, MUL1,
PPP2R3A, CDKN2D, GJB1, DYNC1I1, HS3ST1, RORB, MAST3, RXRG, CASP1, ZDHHC14, GAS7, FMO4, CAPN3, CDH19, APOE, SLC6A15, TSG101, GORASP2, YIPF5, COPA, SPCS1, CCDC106, AKAP9, CLPTM1, TFB1M,
EMC7, NRG2, TTLL1, DBI, EXTL1, CERK, SENP5, ADCY6, SEMA6C, PSMB4, DNAJB9, SPEN, MAP6D1, FASN, HDAC4, TNPO1, IER3, IQGAP1, SDHB, TNRC6B, CTNS, EXTL2, MINDY2, NAGK, GSTO1,
EDEM2, ANKZF1, GCC2, PIR, USO1, P2RX4, SEMA4F, CLSTN1, PRKCH, TRIM3, PINK1, DDX17, SLC25A44, NADK, MAP2K2, TCTA, TM9SF4, DDX27, PCMT1, RTN2, PMP22, LCMT1, RPS7, IFI35, YEATS2,
TLX1, POLR3G, RNF7, ARF4, SH3BP1, CABP1, ZNF814, ZFYVE16, CIRSR, TMUB2, PLSCR4, RTF2, CTSV, STX16, PLK3, MOSPD3, TNFRSF13B, TOLLIP, DHRS12, CSTB, PDE6B, UBE2J1, RSRC1, MPHOSPH10, CABIN1,
TOP3B, ADGRG1, SELENOF, DNAJC3, LONRF3, USP48, SGCD, LAIR1, PHACTR1, CCNA1, KCNN2, ZNF365, SLC27A3, DAAM2, PLP1, SERPINF1, HAS2, VCX2, PIGL, CIDEB, MC1R, ST6GALNAC2, ARHGAP25, CARD8, DBNDD1,
CST2, POFUT2, LMBRD1, CCND1, STXBP2, FRMD4A, SUPT6H, KIAA1549L, RPL11, CTNNA1, MTMR3, DDI2, PTTG1IP, MOB3B, ATP2C1, WSB2, HACL2, CCPG1, GK, STOM, KCNIP2, VPS26C, CCDC28A, AGA, MOAP1,
APOL1, RPS15, ESS2, RAB9A, SREBF2, NAGPA, TBC1D22A, C2orf42, EIF1B, GMIP, SDF4, ETV1, PDE4DIP, GALNT2, CRTC1, ATXN7, SEC23B, UBL3, CLCN3, ERP29, AGFG1, GBA1LP, NAB1, GNS, HSF4,
IGF1R, VPS16, GPNMB, SECISBP2L, CST1, HIP1R, RRAGD, TXN2, UBXN8, PABPC3, SIRT2, COL11A2, CTSH, APOBEC3F, NTAN1, CASP10, HAGH, HLA-DPB1, ADIPOR2, YIPF4, GTF2F1, WASL, HSPA12A, OR7E37P, DDX1,
ATP6V1G1, TNFSF12, POLR3D, TLN1, DIP2C, CCNG1, PYCARD, MME, CITED1, TYR, THEMIS2, MRAS, MAGEC1, FABP7, NPPB, AAK1, CSF2RA, RNF19A, TEKT2, LEF1, SASH3, MCTP2, PLXNB3, TFDP2, SPRY2,
PLEKHB2, BCL6, IVNS1ABP, TMX4, PI4K2A, KAT2B, LPXN, PLOD3, ADPRM, MOSPD2, BLCAP, COMMD9, HS1BP3, HTRA1, ME1, RETREG2, CRTC3, CTSB, EDEM3, IQCE, ZZZ3, HUNK, EHBP1, RNF114, SLC6A8,
SYNJ1, HOXC11, ADGRA3, PLD1, GJC2, CABP2, LOC440434, MCOLN1, GNAS, TAOK3, PAPSS1, TFAP2A, ZMAT3, ARMCX3, ACBD3, KIF16B, YIPF3, ABHD2, NPC1

Low expression (851):
METAP1, SRSF3, HMGB3, SSRP1, CBX5, HMGN2, TRMT5, BANF1, RRM2, ERH, H2AZ2, POLR2G, AASDHPPT, NUP107, GABPB1, SUB1, PPP1CA, SRSF1, POLR1G, VBP1, TRA2B, RFC2, PTGES3, MGAT2, NSD2,
NKAPD1, EXOSC8, INTS5, CCT5, ANP32A, ZNF207, HNRNPM, TYMS, MED20, NUP155, EIF4H, SNRPD1, FKBP3, LBR, RUVBL1, FBXO5, KDM3B, SAC3D1, UBQLN2, SRSF2, PSMD14, DDX10, RAP2C, PPP1R14B, NOL11,
TDG, H3-3B, APLP2, HMGN4, SYNCRIP, KLF10, NFYB, TUBGCP3, H2AX, NCAPG2, RBMX, UBE2N, BRD7, NUP160, NAE1, EXOSC9, PBK, SEH1L, DCLRE1A, TYW1, NAT10, CCT2, RBM8A, HMGB1, TRMT11,
SMC1A, AIMP2, TRIAP1, EIF2S1, SLC25A15, TRIM8, LMNB2, NSMCE4A, ZDHHC17, DDX56, TRIP13, SIRT1, CCNA2, BRIX1, DDHD2, RTF1, GTF2H5, HMGB2, POLD3, NCAPG, FOXJ2, APPL1, PSMC1, RLIG1, CKAP5,
NHLRC2, PSMA6, CBFB, C1orf56, ZW10, PTMA, PXMP2, FN3KRP, SNRPF, C11ORF48, PAXIP1, COPS3, ARPC5L, SCRIB, ACTR6, GINS2, SIAH1, HMGN1, PSMA4, AIMP1, NDC80, DROSHA, ABHD11, RNF138, THAP12,
DNAAF2, PSMG2, CPSF7, TFAM, FPGS, EIF1AX, SEPHS1, SLC30A3, RCC1L, ATF1, DDX47, NUP188, UBR7, FOXM1, PNP, MAP2K4, VPS26A, DPF2, PSMD7, TAF5, BUB1B, EIF3J, EI24, NOC3L, KATNA1,
CREBZF, EZH2, EXOSC2, PRPSAP1, RANBP6, BZW1, HDAC2, PPP1R12A, RAB35, RBM22, SNW1, TIMM10, SLC2A8, TNFAIP8, KIF18B, DPP3, KANSL2, SMARCE1, SF3B3, POLA2, SAP30BP, ARGLU1, RRS1, XRCC5, ANAPC15,
PSMC6, SF3B2, NUP85, ABCE1, RPP40, SLC10A3, URGCP, PSMA3, KLHL26, YEATS4, MTCH2, OGFOD1, RBM3, IDE, NEK2, HSDL2, LIAS, ZNF629, TOPORS, POLD2, CAPRIN1, PFN1, ASL, NASP, ABCF2,
DNAJC9, ALG13, PAK1IP1, HIKESHI, SLBP, TMEM14B, FECH, SRPK1, UBAC1, MRPL15, NUFIP1, ARFGAP2, ANP32B, GPRC5D, RPIA, USP13, GALNT7, ESYT1, CDC5L, HNRNPA2B1, ANXA7, LSM6, TACO1, KIF4A, CUL5,
DEK, PAIP1, HMGB3P1, SDHD, ARHGAP11A, TUBA1B, ARHGAP10, PPA2, SRP9, KIF11, KIF23, RMI1, MCM2, NAA40, FAU, ATXN7L3B, TUBA1C, PDS5A, CDC25C, DDX42, PPP4R1, TBC1D31, MAP3K12, RAB1B, LMNB1,
TRMT13, PFKP, SERBP1, SSBP1, ATP11B, MAPK6, AVL9, SUPT16H, STX18, PSMC3, CFL1, PUF60, MAK16, SKP2, PSMD4, RNF4, EMC8, TDP1, RBM14, RBM12, IPO5, KHDRBS1, TOR3A, ODC1, WDR70,
HNRNPH2, TBP, MIOS, LSM3, TAF7, DYNC1LI1, NUP133, MSH2, POLR3C, TIMM8B, DUSP12, ABTB2, SLC25A37, CIDEC, TFDP1, HNRNPD, MAGOH, PCID2, RFC5, CLPX, C11orf71, RPS26, AMMECR1, LOC100129361, USP3,
RAN, JPT1, SCML1, ZC3H12A, RPAP3, FBXO3, MTERF3, TRAFD1, MAPKAPK5, GLOD4, CTNNBIP1, CHMP1A, ATAD2, MACROH2A1, WDR74, ADH5, ABCD4, CDK1, STEAP3, RPP30, RUNX1, CUL4A, NDST2, PCLAF, LSM5,
PNMA1, CIAPIN1, LRRC49, RBM10, LDAH, DDX21, AFG2B, BARD1, DAZAP1, CELF1, MCM6, PUS1, CDCA4, PA2G4, PAICS, TMPO, GLRX5, CSTF2, KIF2C, SKA1, RRP15, IFT46, PSMD12, TK1, KIF20A,
SRSF6, WDR18, IPO4, PGAM1, COPS4, SLC2A4RG, MDH2, CHEK1, RNGTT, DTL, SPC25, TOP1, NDUFV1, FEZ2, MAD2L1, RFWD3, EIF2B3, USP15, SLC35G2, SMCHD1, KARS1, PHF2, ATP5MG, TRA2A, MICALL2,
CCDC59, KLHDC4, COPS6, ZBTB1, LCMT2, NIPBL, OIP5, NUCKS1, KIAA0232, MED4, TPM1, PPP2R1B, TBL2, TIPIN, HARS1, CDKN1A, DLAT, CACYBP, TPI1, PIMREG, MRPL11, DDR1, DHX38, AVEN, HNRNPA0,
CHTOP, FUS, ISOC1, RAD51AP1, TMA7, HPF1, ATP2A2, BRD3, PRPF19, CCNB2, NOP14, ELF4, RWDD3, MTNAP1, IFT25, PTPN2, SFPQ, SRBD1, YWHAB, MTA1, CLP1, MRPL9, GRPEL1, CNOT6, SENP6,
SCAF11, GCLC, TOR1A, TUBGCP4, RFC3, NUSAP1, SEPTIN7, ATP5PD, LINC03124, VPS4A, FUT8, SUCLA2, DCTD, VDAC3, FEN1, GTF2A2, DHX35, RIF1, NUP153, MYOD1, NUTF2, COPS5, MEAK7, BAZ1B, TMEM134,
RAP1B, CTCF, WDR82, SLC20A2, WDR44, TOMM34, TBCCD1, ARHGAP1, ANKRD49, MRPL42, CALM2, NEMP1, UBE2C, ESD, AAGAB, MCM4, PTS, BAG2, ZNF623, DLG5, SART3, DUS2, ACAT1, UBTF, PRR3,
SET, PUS7, HNRNPH3, CDC45, NAP1L1, TLN2, DYNLL1, CKAP2, ILF2, SCML2, SMNDC1, NVL, MCM7, GMNN, DGKZ, JMJD1C, KAT5, ZNF468, MARCHF7, SUMO2, DNAJA2, DDX28, CSTPP1, BUB3, STAG3L4,
POP7, CCNE2, UCK2, NCAPD3, DNMT1, TIMM8A, NUP37, CEP55, PFAS, CDC6, BIRC5, GLE1, DUS4L, PHB2, DDX41, TAGLN2, ASF1A, LIN7C, NELFB, PEMT, TMA16, NKX3-1, EPM2AIP1, TMEM258, EBAG9,
APIP, VPS13B, NUDCD3, FSCN1, SMU1, PCGF2, NBN, TCF12, PIEZO1, MSANTD2, PTBP2, RNF34, ZWINT, HAUS7, NME1, CDCA8, COX8A, POR, MYL12B, HNRNPA3, TUBA3C, PIGC, TUBA3D, PARG, KLC1,
COA7, IRAK1, DDAH1, GGCT, WDFY3, PCF11, NELFA, TAS2R14, MAP3K20, PARP2, RBM7, AKAP11, ICE2, HPRT1, SRI, BUD23, ZNF281, PODXL, EIF6, TNIP2, ITGAM, TTPAL, IARS2, AGR2, ASF1B,
RBBP7, COX6C, BRPF1, POLR1E, ATP5F1B, ADK, PRMT5, R3HCC1, ZC3H14, TAF4, ANXA2P1, TXN, CANT1, POLR2D, BAG5, PRPF31, SHCBP1, EXOC1, UNG, ANGEL2, SUGP1, CTBP1, UCHL3, ENY2, ZNF512B,
SMARCC1, NISCH, ERI2, SF1, PNN, CETN3, MEPCE, MICU2, NUDT15, NUP54, PSME1, H3C8, TAF1A, CSTF2T, ANAPC10, YTHDC2, SHLD2, GALNT14, ROM1, UTP3, HADH, NSF, MCM10, PCGF3, SP3,
NIT2, THOC1, USP5, GEMIN7, GAMT, SPOUT1, FIBP, TOP2A, PDCD5, PDSS1, PSMC5, ZNF146, ARFIP1, DTWD1, FBXL14, SETD4, ELF2, DNAJC24, KDM2A, PTP4A3, HSPBP1, RTN3, CDK4, NIP7, MAP3K4,
UBE2V2, RAD54B, FAM216A, PPIF, CDK10, MYO1A, FLNB, FTSJ3, STK3, TRIM24, GINS1, CERS6, CPSF6, STK39, TIA1, EWSR1, BIN1, VPS37C, RCOR1, CENPA, SSB, TACC3, TSPYL4, CZIB, CEBPD,
PRIM1, ZCCHC8, DHX15, COA4, COQ9, NOP10, RAD54L, DEPDC1, SLC38A1, MMADHC, PRR13, MIS18A, EFL1, EMC9, FBXO21, DNPH1, SMS, APBB2, TXNL1, LEPR, ABCC1, UBE2D1, MYL6, INAVA, PRMT1,
PAWR, HMMR, COG4, MRPL4, SIGLEC15, GEMIN4, TPX2, DKC1, PSMB10, TMEM267, NOC4L, TUBB4B, MRPL58, SDC1, LARS2, SMAD3, ACD, ACP2, CS, ACTB, SF3B4, RUVBL2, PSPC1, BLMH, HYOU1,
NDUFS6, RELN, MCRS1, STK26, PSMD13, UPF3B, SMAD1, BAZ1A, SLIRP, CDC123, DLGAP5, GART, DNMBP, STAT5B, CBX3, ZNF45, SNIP1, MTMR2, CPSF4, SMARCC2, U2AF1, CHIC2, UBE2A, CDC23, TDP2,
DDX23, BAG1, DENR, ULK2, PSME3IP1, TUG1, SACS, COQ2, ARF5, TCERG1, CFDP1, DCK, GFUS, TPBG, MOB4, JADE1, DLG3, PLAA, ZNF574, CHAF1B, NDUFAF1, HNRNPR, LEMD3, OTUB1, ACTL6A,
TRMT112, MTMR9, SUV39H1, CAMSAP1, RAB11A, CIRBP, LAP3, TMOD3, DDX50, MED17, CCDC85B, REEP4, C9orf40, DHFR, GLUD1, MTMR6, CCT6B, CASD1, PRKCA, ID1, HNRNPU, FUBP3, LETM1, ZNF217, FANCA,
NDUFA9, MPHOSPH6, DBF4, KPNA2, CCT7, PSMC2, DDX19A, NRBP1, TIMCC, CRCP, ASCC3, RALGAPA1, TRIP4, MTHFD2, WDHD1, NFATC3, NDUFV2, CCL19, TRIT1, KNTC1, KIF22, TPP2, DARS1, ISCA1, ELOVL6,
IP6K2, CCNB1, MRPL18, PSMA2, BUB1, CFAP20, OBI1, DIMT1, CDH13, SEPTIN11, LARP4, LAS1L, SRR, TAF1D, GTF3C5, KCTD3, CCT8, INPP5A, SNX15, PSMB3, TIMELESS, ATP5MF, PARP12, VDAC2, NGDN,
EED

Gene set: SKMEL28
